Set: BEVANTOLOL
Species: Homo sapiens
Database: Harmonizome dataset DGIdb Drug Targets 2026
Description: A propanolamine that is 3-aminopropane-1,2-diol in which the hydrogen of the primary hydroxy group is substituted by 3-methylphenyl and one of the hydrogens attached to the nitrogen is substituted by 2-(3,4-dimethoxyphenyl)ethyl. A beta1 adrenoceptor antagonist, it has been shown to be as effective as other beta-blockers for the treatment of angina pectoris and hypertension. (Chemical Entities of Biological Interest Ontology, CHEBI_238698)
Link: https://dgidb.org/results?searchType=drug&searchTerms=BEVANTOLOL
Set type: drug
Association: protein-drug associations by data aggregation and curation
Measurement: association by data aggregation

Genes (2):
ADRB1, DRD2
